Set: Coxa Valga
Species: Homo sapiens
Database: Harmonizome dataset DisGeNET Gene-Phenotype Associations
Description: Coxa valga is a deformity of the hip in which the angle between the femoral shaft and the femoral neck is increased compared to age-adjusted values (about 150 degrees in newborns gradually reducing to 120-130 degrees in adults). (Human Phenotype Ontology, HP_0002673)
Link: https://www.disgenet.org/browser/0/1/0/C0239137
Set type: phenotype
Association: gene-phenotype associations curated from genetic association studies
Measurement: genetic association by data aggregation from genome-wide association and other genetic association studies

Genes (68):
- ABCC9 (ATP binding cassette subfamily C member 9)
- ADAMTS2 (ADAM metallopeptidase with thrombospondin type 1 motif 2)
- ADAMTSL2 (ADAMTS like 2)
- AHDC1 (AT-hook DNA binding motif containing 1)
- ARCN1 (archain 1 coat protein complex I subunit delta)
- ARID1A (AT-rich interaction domain 1A)
- ARID1B (AT-rich interaction domain 1B)
- ARID2 (AT-rich interaction domain 2)
- ATP7A (ATPase copper transporting alpha)
- ATRX (ATRX chromatin remodeler)
- B3GALT6 (beta-1,3-galactosyltransferase 6)
- B4GALT7 (beta-1,4-galactosyltransferase 7)
- BCR (BCR activator of RhoGEF and GTPase)
- BGN (biglycan)
- CANT1 (calcium activated nucleotidase 1)
- COG1 (component of oligomeric golgi complex 1)
- COG4 (component of oligomeric golgi complex 4)
- COL11A1 (collagen type XI alpha 1 chain)
- COL1A1 (collagen type I alpha 1 chain)
- COL1A2 (collagen type I alpha 2 chain)
- COL2A1 (collagen type II alpha 1 chain)
- CRKL (CRK like proto-oncogene, adaptor protein)
- DPF2 (double PHD fingers 2)
- DVL1 (dishevelled segment polarity protein 1)
- DVL3 (dishevelled segment polarity protein 3)
- EED (embryonic ectoderm development)
- EIF2AK3 (eukaryotic translation initiation factor 2 alpha kinase 3)
- ENPP1 (ectonucleotide pyrophosphatase/phosphodiesterase 1)
- ERCC6 (ERCC excision repair 6, chromatin remodeling factor)
- EXTL3 (exostosin like glycosyltransferase 3)
- EZH2 (enhancer of zeste 2 polycomb repressive complex 2 subunit)
- FLNA (filamin A)
- FUCA1 (alpha-L-fucosidase 1)
- FZD2 (frizzled class receptor 2)
- GALNS (galactosamine (N-acetyl)-6-sulfatase)
- GLB1 (galactosidase beta 1)
- GLI3 (GLI family zinc finger 3)
- GRIN2B (glutamate ionotropic receptor NMDA type subunit 2B)
- HSPG2 (heparan sulfate proteoglycan 2)
- IDUA (alpha-L-iduronidase)
- IFIH1 (interferon induced with helicase C domain 1)
- INPP5K (inositol polyphosphate-5-phosphatase K)
- KCNJ8 (potassium inwardly rectifying channel subfamily J member 8)
- MAPK1 (mitogen-activated protein kinase 1)
- MGAT2 (alpha-1,6-mannosyl-glycoprotein 2-beta-N-acetylglucosaminyltransferase)
- NFIX (nuclear factor I X)
- NGLY1 (N-glycanase 1)
- ORC1 (origin recognition complex subunit 1)
- PEX6 (peroxisomal biogenesis factor 6)
- PURA (purine rich element binding protein A)
- RAB23 (RAB23, member RAS oncogene family)
- RBM8A (RNA binding motif protein 8A)
- RPS6KA3 (ribosomal protein S6 kinase A3)
- SHOX (SHOX homeobox)
- SIL1 (SIL1 nucleotide exchange factor)
- SLC10A7 (solute carrier family 10 member 7)
- SLC2A10 (solute carrier family 2 member 10)
- SLC35A2 (solute carrier family 35 member A2)
- SMARCA4 (SWI/SNF related BAF chromatin remodeling complex subunit ATPase 4)
- SMARCB1 (SWI/SNF related BAF chromatin remodeling complex subunit B1)
- SMARCC2 (SWI/SNF related BAF chromatin remodeling complex subunit C2)
- SMARCE1 (SWI/SNF related BAF chromatin remodeling complex subunit E1)
- SOX11 (SRY-box transcription factor 11)
- SOX4 (SRY-box transcription factor 4)
- TGFB1 (transforming growth factor beta 1)
- TRIP11 (thyroid hormone receptor interactor 11)
- WNT5A (Wnt family member 5A)
- XYLT1 (xylosyltransferase 1)
